Relations of Homo sapiens FBL in curated interaction databases, through Pathway Commons (part 2 of 2)

FBL interacts with PTPN1 (BioGRID) [PMID 32877691]; PTPRR (IntAct/BioGRID) [PMID 31980649]; PUM1 (BioGRID) [PMID 34079125]; PUM3 (BioGRID) [PMID 26344197, 34079125]; PUS7 (BioGRID) [PMID 26344197]; PWP1 (IntAct/BioGRID) [PMID 26344197, 29568061]; PWP2 (IntAct/BioGRID) [PMID 26186194, 28514442, 29568061, 33961781, 34079125]; PXK (IntAct/BioGRID) [PMID 25852190]; R3HDM1 (BioGRID) [PMID 34079125]; RAB5A (IntAct/BioGRID) [PMID 31980649]; RAB7A (BioGRID) [PMID 34079125]; RAC2 (BioGRID) [PMID 31871319]; RAD23A (IntAct/BioGRID) [PMID 29568061]; RAF1 (BioGRID) [PMID 36244648]; RALY (IntAct/BioGRID) [PMID 29568061]; RANBP6 (IntAct/BioGRID) [PMID 26186194, 28514442, 33961781]; RARA (BioGRID) [PMID 26496610, 33961781, 34079125]; RASA4 (BIND) [PMID 15574333]; RBM19 (IntAct/BioGRID) [PMID 26344197, 29568061, 34079125]; RBM23 (IntAct/BioGRID) [PMID 26186194, 28514442]; RBM28 (IntAct/BioGRID) [PMID 29568061, 34079125]; RBM34 (IntAct/BioGRID) [PMID 29568061, 34079125]; RBM39 (BioGRID) [PMID 28302793]; RBMX2 (BioGRID) [PMID 34079125]; RBX1 (BioGRID) [PMID 30349055].
FBL interacts with RC3H1 (BioGRID) [PMID 26170170, 30209976, 34079125]; RC3H2 (BioGRID) [PMID 30209976, 34079125]; RCL1 (IntAct/BioGRID) [PMID 29568061]; RECQL4 (IntAct/BioGRID) [PMID 26186194, 28514442, 29229926, 33961781]; RELA (IntAct) [PMID 14743216]; REPIN1 (IntAct/BioGRID) [PMID 29568061]; REST (BioGRID) [PMID 27976729]; REXO4 (IntAct/BioGRID) [PMID 29568061, 34079125]; RFC1 (IntAct/BioGRID) [PMID 29568061, 34079125]; RHOA (BioGRID) [PMID 31871319]; RHOC (BioGRID) [PMID 31871319]; RHOD (BioGRID) [PMID 31871319]; RHOF (BioGRID) [PMID 31871319]; RIN3 (BioGRID) [PMID 32552912]; RIOK1 (IntAct/BioGRID) [PMID 26186194, 28514442, 34079125]; RIOK3 (IntAct/BioGRID) [PMID 17353931]; RNF113A (BioGRID) [PMID 35819319]; RNF19B (IntAct/BioGRID) [PMID 26186194, 28514442, 33961781]; RNF2 (BioGRID) [PMID 24457600]; RNF4 (BioGRID) [PMID 29180619, 32521226]; RNF8 (BioGRID) [PMID 35831895]; RP9 (BioGRID) [PMID 34079125]; RPA1 (BioGRID) [PMID 24332808]; RPA2 (BioGRID) [PMID 24332808]; RPA3 (BioGRID) [PMID 24332808].
FBL interacts with RPL10 (IntAct/BioGRID) [PMID 26496610]; RPL10A (IntAct/BioGRID) [PMID 29568061]; RPL11 (BioGRID) [PMID 22939629, 26344197]; RPL13A (IntAct/BioGRID) [PMID 26344197, 29568061]; RPL15 (BioGRID) [PMID 22939629]; RPL17 (IntAct/BioGRID) [PMID 22939629, 29568061]; RPL18 (IntAct/BioGRID) [PMID 22939629, 29568061]; RPL18A (BioGRID) [PMID 22939629, 26344197]; RPL19 (IntAct/BioGRID) [PMID 22939629, 29568061]; RPL23 (BioGRID) [PMID 22939629]; RPL26 (IntAct/BioGRID) [PMID 29568061]; RPL26L1 (IntAct/BioGRID) [PMID 29568061]; RPL3 (IntAct/BioGRID) [PMID 29568061]; RPL30 (HPRD) [PMID 14743216]; RPL31 (IntAct/BioGRID) [PMID 29568061]; RPL32 (IntAct/BioGRID) [PMID 29568061]; RPL39 (IntAct/BioGRID) [PMID 29568061]; RPL4 (BioGRID/HPRD) [PMID 14743216, 22939629]; RPL5 (BioGRID) [PMID 22939629]; RPL6 (BioGRID/HPRD) [PMID 14743216, 22939629]; RPL7 (BioGRID) [PMID 22939629]; RPL8 (IntAct/BioGRID/HPRD) [PMID 14743216, 29568061]; RPL9 (BioGRID) [PMID 26344197]; RPL9P7 (BioGRID) [PMID 26344197]; RPL9P8 (BioGRID) [PMID 26344197].
FBL interacts with RPS11 (IntAct/BioGRID/HPRD) [PMID 14743216, 22939629, 29568061]; RPS13 (BioGRID/HPRD) [PMID 14743216, 22939629, 26344197]; RPS14 (IntAct/BioGRID) [PMID 22939629, 29568061]; RPS15A (BioGRID) [PMID 22939629]; RPS18 (IntAct/BioGRID) [PMID 29568061]; RPS19 (BioGRID) [PMID 33961781]; RPS19BP1 (BioGRID) [PMID 34079125]; RPS2 (BioGRID) [PMID 22939629]; RPS23 (IntAct/BioGRID) [PMID 29568061]; RPS24 (BioGRID) [PMID 22939629, 34079125]; RPS3 (BioGRID) [PMID 22939629]; RPS3A (IntAct/BioGRID) [PMID 29568061]; RPS4X (BioGRID) [PMID 22939629]; RPS5 (BioGRID) [PMID 22939629, 26344197]; RPS6 (IntAct/BioGRID) [PMID 22939629, 29568061]; RPS7 (BioGRID) [PMID 22939629, 26344197]; RPS8 (BioGRID) [PMID 22939629]; RPS9 (IntAct/BioGRID) [PMID 29568061]; RRBP1 (IntAct/BioGRID) [PMID 29568061, 34079125]; RRP12 (IntAct/BioGRID) [PMID 29568061, 34079125]; RRP15 (BioGRID) [PMID 34079125]; RRP1B (IntAct/BioGRID) [PMID 20926688, 29568061, 34079125]; RRP36 (BioGRID) [PMID 34079125]; RRP8 (IntAct/BioGRID) [PMID 29568061]; RRP9 (IntAct/BioGRID) [PMID 26186194, 28514442, 29568061, 33961781, 35271311].
FBL interacts with RRS1 (BioGRID) [PMID 22939629, 26344197, 34079125]; RSL1D1 (BioGRID) [PMID 22939629, 34079125]; RSL24D1 (BioGRID) [PMID 26344197]; RSPRY1 (IntAct/BioGRID) [PMID 26186194, 28514442, 33961781]; RTCA (IntAct/BioGRID) [PMID 17353931]; RUFY1 (BioGRID) [PMID 36282215]; RUVBL1 (BioGRID) [PMID 17636026]; RUVBL2 (BioGRID) [PMID 17636026]; RYBP (IntAct) [PMID 34316702]; S100A10 (BioGRID) [PMID 35271311]; SDAD1 (IntAct/BioGRID) [PMID 26344197, 29568061, 34079125]; SEC16A (IntAct/BioGRID) [PMID 29568061]; SECISBP2 (BioGRID) [PMID 34079125]; SERBP1 (BioGRID) [PMID 34079125]; SET (BioGRID) [PMID 34079125]; SF3B1 (HPRD) [PMID 15848144]; SF3B3 (HPRD) [PMID 15848144]; SFPQ (HPRD) [PMID 15848144]; SHTN1 (BioGRID) [PMID 35271311]; SIRT6 (BioGRID) [PMID 34244565]; SIRT7 (BioGRID) [PMID 22586326, 30540930, 32711345]; SLX9 (BioGRID) [PMID 34079125]; SMARCA1 (IntAct/BioGRID) [PMID 29568061]; SMARCA5 (IntAct/BioGRID) [PMID 29568061]; SMG7 (BioGRID) [PMID 34079125].
FBL interacts with SMN1 (IntAct/BioGRID/HPRD) [PMID 8670859, 11509230, 19928837]; SMN2 (IntAct/BioGRID/HPRD) [PMID 8670859, 11509230, 19928837]; SNAI1 (BioGRID) [PMID 29331416]; SNRNP200 (HPRD) [PMID 15848144]; SNRNP40 (BioGRID) [PMID 37689310]; SNRNP70 (BioGRID) [PMID 29802200]; SNRPA1 (HPRD) [PMID 15848144]; SNRPN (HPRD) [PMID 12244096]; SNU13 (IntAct/BioGRID) [PMID 22939629, 26186194, 26344197, 29568061, 35271311]; SOAT1 (IntAct/BioGRID) [PMID 29128334]; SOX2 (BioGRID) [PMID 34732716]; SP100 (BioGRID) [PMID 31753913]; SPATS2L (IntAct/BioGRID) [PMID 29568061, 34079125]; SPRTN (BioGRID) [PMID 33567341]; SPTY2D1 (BioGRID) [PMID 34079125]; SQSTM1 (IntAct/BioGRID) [PMID 29568061]; SRFBP1 (IntAct/BioGRID) [PMID 26186194, 28514442, 29568061, 33961781, 34079125]; SRP72 (IntAct/BioGRID) [PMID 29568061]; SRPK1 (BioGRID) [PMID 34079125]; SRPK2 (BioGRID) [PMID 34079125]; SRRM2 (BioGRID) [PMID 22939629]; SRSF1 (HPRD) [PMID 15848144]; SSB (IntAct/BioGRID) [PMID 29568061, 35271311]; SSRP1 (IntAct/BioGRID) [PMID 29568061]; STAU1 (IntAct/BioGRID) [PMID 29568061, 30948266, 34079125].
FBL interacts with STAU2 (BioGRID) [PMID 34079125]; STIP1 (BioGRID) [PMID 33239621]; STRBP (IntAct/BioGRID) [PMID 29568061]; SUPT16H (IntAct/BioGRID) [PMID 29568061, 34079125]; SURF6 (IntAct/BioGRID/HPRD) [PMID 9548374, 29568061]; SUZ12 (BioGRID) [PMID 24457600]; SYNCRIP (BioGRID) [PMID 34079125]; TAF1 (BIND) [PMID 12808131]; TAF15 (BioGRID) [PMID 34079125]; TAF9 (BioGRID) [PMID 17636026, 22939629]; TARDBP (BioGRID) [PMID 20020773]; TBC1D17 (IntAct/BioGRID/HPRD) [PMID 16169070]; TBL3 (IntAct/BioGRID) [PMID 26344197, 29568061, 34079125]; TCF3 (BioGRID) [PMID 22354994]; TCOF1 (BioGRID/HPRD) [PMID 15848144, 34079125]; TDP2 (IntAct/BioGRID) [PMID 29568061]; TDRD3 (IntAct/BioGRID) [PMID 29568061, 34079125]; TENT4B (BioGRID) [PMID 34079125]; TERF2 (IntAct/BioGRID) [PMID 26186194, 28514442, 33961781]; TERF2IP (IntAct/BioGRID) [PMID 26186194, 28514442, 33961781]; TEX10 (IntAct) [PMID 21326211]; TGS1 (IntAct/BioGRID) [PMID 21522132, 26186194, 28514442, 33961781, 35271311]; TIPARP (BioGRID) [PMID 35439318]; TLE2 (BioGRID) [PMID 37689310]; TOMM70 (IntAct) [PMID 36217030].
FBL interacts with TOP1 (IntAct/BioGRID/HPRD) [PMID 15848144, 34079125]; TOP2A (BioGRID/HPRD) [PMID 15848144, 34079125]; TOP2B (BioGRID) [PMID 34079125]; TOP3B (BioGRID) [PMID 34079125]; TP53 (BioGRID) [PMID 23443559]; TRIM25 (IntAct) [PMID 22810585]; TRIM28 (BioGRID) [PMID 32068487]; TRIM31 (BioGRID) [PMID 34650049]; TRIM36 (BioGRID) [PMID 34079125]; TRIM37 (BioGRID) [PMID 33194618]; TRIM66 (BioGRID) [PMID 31753913]; TRIM67 (BioGRID) [PMID 36215168]; TRMT1L (IntAct/BioGRID) [PMID 29568061]; TRO (IntAct/BioGRID) [PMID 26186194, 28514442, 33961781]; TSC22D1 (IntAct) [PMID 34681573]; TSNAX (BioGRID) [PMID 34079125]; TSR1 (IntAct/BioGRID) [PMID 29568061, 34079125]; TUBA1A (HPRD) [PMID 14583623]; TUBA3C (BioGRID) [PMID 14583623]; TUBB (HPRD) [PMID 14583623]; TUBB1 (BioGRID) [PMID 14583623]; TUBB8 (BioGRID) [PMID 26186194]; TUT4 (BioGRID) [PMID 34079125]; TUT7 (BioGRID) [PMID 34079125]; TXNL1 (BioGRID) [PMID 34079125].
FBL interacts with U2AF1 (BioGRID) [PMID 22939629]; U2AF2 (IntAct/BioGRID) [PMID 21326211, 26641092]; UBAP2 (BioGRID) [PMID 34079125]; UBAP2L (BioGRID) [PMID 34079125]; UBC (BioGRID) [PMID 16196087]; UBE2O (IntAct/BioGRID) [PMID 29568061, 34079125, 36273042]; UBTF (BioGRID) [PMID 34079125]; UFL1 (BioGRID) [PMID 32807901]; UPF1 (IntAct/BioGRID) [PMID 29568061, 34079125]; UPF3B (BioGRID) [PMID 34079125]; URB1 (IntAct/BioGRID) [PMID 29568061, 34079125]; USP36 (IntAct/BioGRID) [PMID 29568061, 33852194, 34079125]; USP53 (BioGRID) [PMID 35654790]; UTP14A (IntAct/BioGRID) [PMID 29568061, 34079125]; UTP15 (IntAct/BioGRID) [PMID 26186194, 26344197, 28514442, 33961781]; UTP18 (IntAct/BioGRID) [PMID 26186194, 29568061]; UTP20 (BioGRID) [PMID 34079125]; UTP25 (IntAct/BioGRID) [PMID 29568061, 34079125]; UTP3 (IntAct/BioGRID) [PMID 26186194, 28514442, 29568061, 34079125]; UTP4 (BioGRID) [PMID 26186194]; VCAM1 (IntAct/BioGRID) [PMID 19738201, 22623428]; VDAC1 (IntAct/BioGRID) [PMID 29128334]; WDR18 (IntAct) [PMID 21326211]; WDR3 (IntAct/BioGRID) [PMID 29568061, 34079125]; WDR36 (IntAct/BioGRID) [PMID 26186194, 26344197, 28514442, 29568061, 33961781, 34079125].
FBL interacts with WDR43 (IntAct/BioGRID) [PMID 26186194, 28514442, 29568061, 33961781, 34079125]; WDR46 (BioGRID) [PMID 34079125]; WDR5 (BioGRID) [PMID 33022573]; WDR75 (IntAct/BioGRID) [PMID 26186194, 28514442, 33961781]; WDR76 (BioGRID) [PMID 27248496, 31353912]; WDR77 (BioGRID) [PMID 28977470]; WIZ (BioGRID) [PMID 34079125]; WWP1 (BioGRID) [PMID 29635000]; WWP2 (BioGRID) [PMID 31048545]; XPO1 (BioGRID) [PMID 26673895]; XRCC6 (BioGRID) [PMID 34079125]; YBX1 (IntAct) [PMID 22118625]; YTHDC2 (IntAct/BioGRID) [PMID 29568061, 34079125]; YTHDF1 (IntAct/BioGRID) [PMID 29568061, 34079125]; YTHDF2 (IntAct/BioGRID) [PMID 29568061, 34079125]; YTHDF3 (IntAct/BioGRID) [PMID 29568061, 34079125]; YY1AP1 (IntAct/BioGRID) [PMID 26186194, 28514442, 33961781]; ZBTB38 (BioGRID) [PMID 29490077]; ZC3H15 (BioGRID) [PMID 34079125]; ZC3H18 (IntAct/BioGRID) [PMID 29298432]; ZC3HAV1 (IntAct/BioGRID) [PMID 29568061, 34079125]; ZCCHC3 (IntAct/BioGRID) [PMID 29568061, 34079125]; ZFP91 (IntAct/BioGRID) [PMID 26186194, 28514442]; ZFR (IntAct/BioGRID) [PMID 29568061]; ZMAT2 (BioGRID) [PMID 34079125].
FBL interacts with ZMYM4 (BioGRID) [PMID 26186194]; ZNF281 (BioGRID) [PMID 26186194, 33961781]; ZNF316 (IntAct/BioGRID) [PMID 26186194, 28514442, 33961781]; ZNF318 (BioGRID) [PMID 26186194]; ZNF324 (IntAct/BioGRID) [PMID 26186194, 28514442, 33961781]; ZNF430 (IntAct/BioGRID) [PMID 26186194, 28514442, 33961781]; ZNF496 (IntAct/BioGRID) [PMID 26186194, 28514442, 33961781]; ZNF512 (IntAct/BioGRID) [PMID 29568061]; ZNF512B (BioGRID) [PMID 34079125]; ZNF629 (BioGRID) [PMID 26186194]; ZNF644 (IntAct/BioGRID) [PMID 26186194, 28514442, 33961781]; ZNF746 (BioGRID) [PMID 25315684]; ZNF792 (IntAct/BioGRID) [PMID 32296183]; ZNF850 (IntAct/BioGRID) [PMID 29568061]; ZNF93 (IntAct/BioGRID) [PMID 26186194, 28514442, 33961781]; ZNHIT3 (BioGRID) [PMID 26186194, 33961781]; ZRANB1 (BioGRID) [PMID 35944360].
FBL is in a complex with ACTA2 (CORUM) [PMID 12777385]; ACTG2 (CORUM) [PMID 12777385]; BMI1 (CORUM) [PMID 15009096]; BRIX1 (CORUM) [PMID 12777385]; C1QBP (CORUM) [PMID 14583623]; CBX3 (CORUM) [PMID 15009096]; CBX8 (CORUM) [PMID 15009096]; CDC37 (CORUM) [PMID 14743216]; CENPA (CORUM) [PMID 15009096]; CENPB (CORUM) [PMID 15009096]; CENPC (CORUM) [PMID 15009096]; CENPH (CORUM) [PMID 15009096]; CENPI (CORUM) [PMID 15009096]; CENPK (CORUM) [PMID 15009096]; CENPL (CORUM) [PMID 15009096]; CENPM (CORUM) [PMID 15009096]; CENPO (CORUM) [PMID 15009096]; CENPU (CORUM) [PMID 15009096]; CHUK (CORUM) [PMID 14743216]; COBLL1 (CORUM) [PMID 15009096]; CUL4A (CORUM) [PMID 15009096]; DDB1 (CORUM) [PMID 15009096]; DDX21 (CORUM) [PMID 12777385]; DHX38 (CORUM) [PMID 15009096]; DHX9 (CORUM) [PMID 12777385].
FBL is in a complex with EBNA1BP2 (CORUM) [PMID 12777385]; EEF1A1 (CORUM) [PMID 12777385]; EEF2 (CORUM) [PMID 12777385]; GNL3 (CORUM) [PMID 12777385]; H1-10 (CORUM) [PMID 12777385]; H1-3 (CORUM) [PMID 12777385]; H2BC14 (CORUM) [PMID 12777385]; HNRNPA1 (CORUM) [PMID 12777385]; HNRNPM (CORUM) [PMID 12777385]; HNRNPU (CORUM) [PMID 12777385]; HSP90AA1 (CORUM) [PMID 14743216]; HSP90AB1 (CORUM) [PMID 14743216]; HSPA5 (CORUM) [PMID 15009096]; HSPA8 (CORUM) [PMID 15009096]; IGF2BP1 (CORUM) [PMID 12777385]; IKBKB (CORUM) [PMID 14743216]; IKBKG (CORUM) [PMID 14743216]; ILF2 (CORUM) [PMID 12777385]; ILF3 (CORUM) [PMID 12777385]; KIF23 (CORUM) [PMID 15009096]; LUC7L2 (CORUM) [PMID 12777385]; LYAR (CORUM) [PMID 12777385]; MAP3K14 (CORUM) [PMID 14743216]; MYBBP1A (CORUM) [PMID 12777385]; NAP1L1 (CORUM) [PMID 12777385].
FBL is in a complex with NCL (CORUM) [PMID 12777385]; NOLC1 (CORUM) [PMID 12777385]; NOP56 (CORUM) [PMID 12777385]; NOP58 (CORUM) [PMID 12777385]; NPM1 (CORUM) [PMID 12777385]; NUP93 (CORUM) [PMID 15009096]; PLPPR3 (CORUM) [PMID 15009096]; PRMT1 (CORUM) [PMID 14583623]; PRMT5 (CORUM) [PMID 14583623]; PWP1 (CORUM) [PMID 12777385]; RACGAP1 (CORUM) [PMID 15009096]; RBM28 (CORUM) [PMID 12777385]; RING1 (CORUM) [PMID 15009096]; RNF2 (CORUM) [PMID 15009096]; RPL10 (CORUM) [PMID 12777385]; RPL10A (CORUM) [PMID 12777385]; RPL11 (CORUM) [PMID 12777385]; RPL12 (CORUM) [PMID 12777385]; RPL13 (CORUM) [PMID 12777385]; RPL13A (CORUM) [PMID 12777385]; RPL14 (CORUM) [PMID 12777385]; RPL15 (CORUM) [PMID 12777385]; RPL17 (CORUM) [PMID 12777385]; RPL18 (CORUM) [PMID 12777385]; RPL18A (CORUM) [PMID 12777385].
FBL is in a complex with RPL19 (CORUM) [PMID 12777385]; RPL21 (CORUM) [PMID 12777385]; RPL22 (CORUM) [PMID 12777385]; RPL23 (CORUM) [PMID 12777385]; RPL23A (CORUM) [PMID 12777385]; RPL24 (CORUM) [PMID 12777385]; RPL26 (CORUM) [PMID 12777385]; RPL27 (CORUM) [PMID 12777385]; RPL27A (CORUM) [PMID 12777385]; RPL28 (CORUM) [PMID 12777385]; RPL29 (CORUM) [PMID 12777385]; RPL3 (CORUM) [PMID 12777385]; RPL30 (CORUM) [PMID 12777385, 14743216]; RPL31 (CORUM) [PMID 12777385]; RPL32 (CORUM) [PMID 12777385]; RPL35 (CORUM) [PMID 12777385]; RPL35A (CORUM) [PMID 12777385]; RPL36 (CORUM) [PMID 12777385]; RPL36A (CORUM) [PMID 12777385]; RPL37A (CORUM) [PMID 12777385]; RPL39 (CORUM) [PMID 12777385]; RPL4 (CORUM) [PMID 12777385, 14743216]; RPL5 (CORUM) [PMID 12777385]; RPL6 (CORUM) [PMID 12777385, 14743216]; RPL7 (CORUM) [PMID 12777385].
FBL is in a complex with RPL7A (CORUM) [PMID 12777385]; RPL8 (CORUM) [PMID 12777385, 14743216]; RPL9 (CORUM) [PMID 12777385]; RPL9P7 (CORUM) [PMID 12777385]; RPL9P8 (CORUM) [PMID 12777385]; RPLP0 (CORUM) [PMID 12777385]; RPLP1 (CORUM) [PMID 12777385]; RPLP2 (CORUM) [PMID 12777385]; RPS11 (CORUM) [PMID 12777385, 14743216]; RPS12 (CORUM) [PMID 12777385]; RPS13 (CORUM) [PMID 12777385, 14743216]; RPS14 (CORUM) [PMID 12777385]; RPS15 (CORUM) [PMID 12777385]; RPS15A (CORUM) [PMID 12777385]; RPS16 (CORUM) [PMID 12777385]; RPS17 (CORUM) [PMID 12777385]; RPS18 (CORUM) [PMID 12777385]; RPS2 (CORUM) [PMID 12777385]; RPS23 (CORUM) [PMID 12777385]; RPS24 (CORUM) [PMID 12777385]; RPS29 (CORUM) [PMID 12777385]; RPS3A (CORUM) [PMID 12777385]; RPS6 (CORUM) [PMID 12777385]; RPS7 (CORUM) [PMID 12777385]; RPS8 (CORUM) [PMID 12777385].
FBL is in a complex with RPS9 (CORUM) [PMID 12777385]; RSF1 (CORUM) [PMID 15009096]; RSL1D1 (CORUM) [PMID 12777385]; SCYL2 (CORUM) [PMID 12777385]; SHCBP1 (CORUM) [PMID 15009096]; SLC25A5 (CORUM) [PMID 12777385]; SMARCA5 (CORUM) [PMID 15009096]; SNU13 (CORUM) [PMID 12777385]; SRP14 (CORUM) [PMID 12777385]; SRPK1 (CORUM) [PMID 12777385]; SRRT (CORUM) [PMID 15009096]; SSRP1 (CORUM) [PMID 15009096]; SUPT16H (CORUM) [PMID 15009096]; TCOF1 (CORUM) [PMID 12777385]; TOP1 (CORUM) [PMID 12777385]; TUBA1A (CORUM) [PMID 12777385, 14583623]; TUBB1 (CORUM) [PMID 12777385, 14583623]; TUFM (CORUM) [PMID 12777385]; U2AF1 (CORUM) [PMID 12777385]; U2AF2 (CORUM) [PMID 12777385]; VIRMA (CORUM) [PMID 15009096]; WDR11 (CORUM) [PMID 15009096]; WTAP (CORUM) [PMID 15009096]; YBX1 (CORUM) [PMID 12777385]; ZC3H13 (CORUM) [PMID 15009096].
FBL is in a complex with ZFP91 (CORUM) [PMID 15009096].